SATB2-associated syndrome
Rattus norvegicus, Alliance of Genome Resources disease annotations

A syndrome that has material basis in genetic changes that affect the SATB2 gene and that is characterized by mild to severe intellectual disability, a delayed or absent ability to speak, severe speech anomalies, abnormalities of the palate, teeth anomalies, behavioral issues with or without bone or brain anomalies, and onset before age 2.

Identifier: DOID:0060428
Synonyms: 2q32-q33 microdeletion syndrome; 2q32q33 microdeletion syndrome; chromosome 2q32-q33 deletion syndrome; Glass; Glass Syndrome; monosomy 2q32
Parent terms: is a chromosomal deletion syndrome; is a intellectual disability; is a Multiple Abnormalities
Evidence codes: IEA electronic annotation

Associated genes (2):
- Satb1 (SATB homeobox 1): implicated via orthology, IEA based on dve (Dme)
- Satb2 (SATB homeobox 2): implicated via orthology, IEA based on SATB2 (Hsa), dve (Dme)
